Kinase: RIPK4 (receptor interacting serine/threonine kinase 4) (part 2 of 2)
Species: Homo sapiens
Database: KEA3, STRING library
Content: functional partners from STRING

Associated proteins, continued:
NAP1L4, NAP1L5, NAP1L6P, NAV3, NCALD, NCAM1, NCAM2, NCBP1, NCKAP1, NCKAP1L, NCOR1, NCOR2, NCS1, NDUFAB1, NEDD4, NEDD4L, NEDD8, NEDD8-MDP1, NEGR1, NEK2, NEK9, NELL1, NELL2, NENF, NETO1,
NEURL1, NEURL1B, NEURL2, NEURL3, NEURL4, NF1, NFKBIA, NFYB, NGEF, NGF, NHERF1, NHERF2, NHERF4, NHS, NIM1K, NKPD1, NKRF, NKTR, NKX1-2, NLK, NLRP11, NME8, NME9, NMRK1, NMRK2,
NOD1, NODAL, NOTCH1, NOTCH2, NOTCH2NLA, NOTCH3, NOTCH4, NPHS1, NPNT, NPSR1, NR1H4, NRARP, NRAS, NRIP1, NRK, NRL, NRROS, NSD1, NSDHL, NSF, NTF3, NTF4, NTM, NUCLEOLIN, NUMB,
NUMBL, NVL, NWD1, NWD2, NYX, OASL, OBSCN, OCM, OCM2, OCRL, OGN, OGT, OMD, OMG, OPA1, OPCML, OPTC, ORC5, OS9, OSR1, OSR2, OTUD7A, OTUD7B, OVOL1, OXA1L,
P2RY14, P4HB, PABPC1, PABPC1L, PABPC1L2A, PABPC1L2B, PABPC3, PABPC4, PABPC4L, PABPC5, PAG1, PAIP1, PAK1, PAK2, PAK3, PAK4, PAK5, PALS1, PALS2, PANX2, PAPLN, PAQR9, PARD3, PARD3B, PARD6A,
PARD6B, PARD6G, PARK7, PARVA, PARVB, PARVG, PASK, PATJ, PATZ1, PAX2, PAX3, PAX4, PAX5, PAX6, PAX7, PAX8, PAX9, PBK, PBRM1, PCDHA6, PCK2, PCNA, PCP4, PCSK1, PCSK4,
PCSK5, PCSK6, PCSK7, PCSK9, PDIA2, PDIA3, PDIA4, PDIA5, PDIA6, PDILT, PDK1, PDK2, PDK3, PDK4, PDLIM1, PDLIM2, PDLIM3, PDLIM4, PDLIM5, PDLIM7, PDP1, PDP2, PDPK1, PDXK, PDZD11,
PDZD2, PDZD4, PDZD7, PDZK1, PDZRN3, PDZRN4, PEA15, PEG3, PERP, PEX1, PEX11G, PEX6, PFAS, PFKL, PGBD1, PGBD2, PGC, PGLYRP1, PGLYRP3, PGLYRP4, PGRMC1, PGRMC2, PGS1, PHF13, PHF20,
PHF20L1, PHF23, PHGDH, PHIP, PHLPP1, PHLPP2, PI4KA, PI4KB, PIDD1, PIGA, PIK3C2A, PIK3C2B, PIK3C2G, PIK3C3, PIK3CA, PIK3CB, PIK3CD, PIK3CG, PIK3R4, PIK3R5, PIM1, PIM2, PIM3, PINK1, PISD,
PKDCC, PKLR, PKM, PKMYT1, PKN1, PKN2, PKN3, PKNOX1, PKP1, PKP3, PLA2G4A, PLAG1, PLAGL1, PLAGL2, PLCB1, PLCB2, PLCB3, PLCB4, PLCD1, PLCD3, PLCD4, PLCE1, PLCG1, PLCG2, PLCH1,
PLCH2, PLCL1, PLCL2, PLCZ1, PLD1, PLD2, PLD6, PLEC, PLEKHA5, PLEKHA7, PLEKHG4B, PLEKHH3, PLK1, PLK2, PLK3, PLK4, PLK5, PLS1, PLS3, PMF1, PNMA8B, PODN, PODNL1, POGZ, POLR1B,
POLR1F, POLR2B, POLR3B, POP1, POP7, POR, POTEB2, POTEC, POTED, POTEE, POTEF, POTEG, POTEH, POTEI, POTEJ, POTEM, POU6F1, PP2D1, PPEF1, PPEF2, PPIA, PPIAL4A, PPIAL4D, PPIAL4F, PPIAL4G,
PPIB, PPIC, PPID, PPIE, PPIF, PPIG, PPIH, PPIL1, PPIL2, PPIL3, PPIL4, PPIL6, PPIP5K1, PPL, PPM1A, PPM1B, PPM1D, PPM1E, PPM1F, PPM1G, PPM1K, PPM1L, PPM1N, PPP1CA, PPP1CB,
PPP1CC, PPP1R7, PPP2CA, PPP2CB, PPP2R3A, PPP2R3B, PPP2R3C, PPP2R5A, PPP2R5B, PPP2R5C, PPP2R5D, PPP2R5E, PPP3CA, PPP3CB, PPP3CC, PPP3R1, PPP3R2, PPP4C, PPP5C, PPP5D1P, PPP6C, PPTC7, PRDM10, PRDM13, PRDM14,
PRDM15, PRDM16, PRDM4, PRDM5, PRDM6, PRDM8, PRDM9, PRELP, PRICKLE1, PRICKLE2, PRICKLE3, PRICKLE4, PRKAA1, PRKAA2, PRKAB1, PRKAB2, PRKACA, PRKACB, PRKACG, PRKAR1A, PRKAR1B, PRKAR2A, PRKAR2B, PRKCB, PRKCD,
PRKCE, PRKCH, PRKCQ, PRKDC, PRKN, PRKX, PRMT2, PRP4K, PRPF6, PRRX2, PRSS22, PRSS8, PSD, PSD2, PSD3, PSD4, PSEN2, PSMA1, PSMA3, PSMA4, PSMA5, PSMA6, PSMA7, PSMA8, PSMB1,
PSMB10, PSMB11, PSMB2, PSMB3, PSMB5, PSMB7, PSMB8, PSMB9, PSMC1, PSMC2, PSMC3, PSMC4, PSMC5, PSMC6, PSMD1, PSMD10, PSMD11, PSMD12, PSMD13, PSMD14, PSMD2, PSMD3, PSMD4, PSMD6, PSMD7,
PSMD8, PSME4, PSMG1, PTCH1, PTCHD1, PTCHD3, PTCHD4, PTDSS1, PTEN, PTK7, PTPDC1, PTPN1, PTPN11, PTPN12, PTPN13, PTPN14, PTPN18, PTPN2, PTPN20, PTPN21, PTPN22, PTPN23, PTPN3, PTPN4, PTPN5,
PTPN6, PTPN7, PTPN9, PTPRA, PTPRB, PTPRC, PTPRD, PTPRE, PTPRF, PTPRG, PTPRH, PTPRJ, PTPRK, PTPRM, PTPRN, PTPRN2, PTPRO, PTPRQ, PTPRR, PTPRS, PTPRT, PTPRU, PTPRZ1, PTTG1IP, PVALB,
PWP2, PXN, QRSL1, RAB11A, RAB11B, RAB12, RAB14, RAB17, RAB20, RAB21, RAB22A, RAB24, RAB25, RAB2A, RAB2B, RAB31, RAB33A, RAB39A, RAB39B, RAB42, RAB4A, RAB4B, RAB5A, RAB5B, RAB5C,
RAB7A, RAB7B, RAB9A, RAB9B, RABEP1, RABEP2, RABEPK, RABGEF1, RABL2A, RABL2B, RAC1, RAC2, RAC3, RAD23A, RAD23B, RAD51, RAD51B, RAD51C, RAD51D, RAD54B, RAD54L, RAD54L2, RADIL, RAG1, RAG2,
RAI14, RALA, RALB, RANBP2, RAP1A, RAP1B, RAP2A, RAP2B, RAP2C, RASA1, RASAL2, RASAL3, RASD1, RASD2, RASIP1, RASL10A, RASL10B, RASL11A, RASL11B, RASL12, RASSF10, RB1, RBAK, RBCK1, RBL1,
RBL2, RCAN1, RCBTB1, RCBTB2, RCC1, RCC1L, RCC2, RCCD1, RCVRN, REL, RELB, REM1, REM2, REPIN1, RERG, RERGL, RESP18, REST, RFX2, RFX3, RFX4, RFX5, RFX6, RFX7, RFX8,
RFXANK, RGS1, RGS10, RGS11, RGS12, RGS13, RGS14, RGS16, RGS17, RGS18, RGS19, RGS2, RGS20, RGS21, RGS3, RGS4, RGS5, RGS6, RGS7, RGS8, RGS9, RHBDF1, RHBDL3, RHEB, RHEBL1,
RHNO1, RHOA, RHOB, RHOBTB1, RHOBTB2, RHOBTB3, RHOC, RHOD, RHOF, RHOG, RHOH, RHOJ, RHOQ, RHOT1, RHOT2, RHOU, RHOV, RICTOR, RIPK1, RIPK2, RIPK3, RIT1, RIT2, RLF, RNASEH2B,
RNASEL, RND1, RND2, RND3, RNF139, RNF145, RNF151, RNF41, RNF8, RNFT1, RNFT2, RPA2, RPA4, RPGR, RPL10, RPL10L, RPL14, RPL15, RPL17, RPL27, RPL30, RPL6, RPLP0, RPS13, RPS15,
RPS27A, RPS3, RPS6KB1, RPS6KB2, RPTOR, RRAD, RRAS, RRAS2, RREB1, RSPO1, RSPO2, RSPO3, RSPO4, RSU1, RTN4R, RTN4RL1, RTN4RL2, RUSC1, RXFP1, RXFP2, RXRA, RXRB, RYBP, RYK, S100A14,
SACK1B, SACK1H, SAE1, SAMD1, SAMD5, SAMSN1, SASH1, SASH3, SBSN, SCAND1, SCAND3, SCEL, SCGB2B2, SCGN, SCN10A, SCN11A, SCN1A, SCN2A, SCN3A, SCN4A, SCN5A, SCN7A, SCN8A, SCN9A, SCRIB,
SCUBE1, SCUBE2, SCUBE3, SDC1, SDCBP, SDK1, SDK2, SEC23A, SEC23B, SEC61B, SEL1L, SEL1L2, SEL1L3, SELENBP1, SERGEF, SESTD1, SETD4, SETD5, SETX, SF3A3, SFN, SFRP1, SGK1, SGK2, SGK3,
SH2D1A, SH2D1B, SH3BP2, SH3D19, SH3GL1, SH3GL2, SH3GL3, SH3PXD2A, SH3PXD2B, SH3RF2, SH3RF3, SH3YL1, SHANK1, SHANK2, SHC1, SHC2, SHC3, SHC4, SHISA9, SHOC2, SHPK, SHPRH, SHROOM3, SIK1, SIL1,
SIM2, SIN3A, SIN3B, SIRT1, SIRT5, SKAP1, SKP1, SLBP, SLC11A1, SLC11A2, SLC20A2, SLC26A5, SLC27A2, SLC2A10, SLC2A12, SLC2A13, SLC2A2, SLC2A6, SLC2A8, SLC33A1, SLC33A2, SLC35F3, SLC36A4, SLC37A1, SLC37A2,
SLC37A3, SLC37A4, SLC67A1, SLC9A2, SLC9A4, SLC9C2, SLCO2B1, SLF1, SLIT1, SLIT2, SLIT3, SLMAP, SMAD6, SMAP1, SMAP2, SMARCA2, SMARCA4, SMARCAL1, SMARCC1, SMARCC2, SMC1A, SMC1B, SMC3, SMC4, SMC5,
SMC6, SMG1, SMIM3, SMTN, SMTNL1, SMTNL2, SMURF1, SMURF2, SNCG, SNED1, SNRPA1, SNX18, SNX33, SNX9, SOD1, SP1, SP2, SP3, SP4, SP5, SP6, SP7, SP8, SP9, SPAG6,
SPART, SPAST, SPATA21, SPECC1, SPECC1L, SPEG, SPG7, SPICE1, SPINT1, SPNS1, SPNS2, SPNS3, SPRR1B, SPTB, SPTBN1, SPTBN2, SPTBN4, SPTBN5, SRCAP, SRF, SRP54, SSH1, SSH2, SSH3, ST20,
STAB1, STAB2, STAMBP, STAMBPL1, STARD9, STAT1, STAT2, STAT3, STAT4, STAT5A, STAT5B, STAT6, STK11, STK32A, STK32B, STK32C, STK4, STK40, STMN1, STMN2, STMN3, STMN4, STN1, STOML1, STXBP5,
STXBP5L, STXBP6, STYX, STYXL1, STYXL2, SUB1, SUGT1, SUPT16H, SUPT20H, SURF4, SUSD1, SVEP1, SYNE1, SYNE2, SYNGAP1, SYNJ1, SYNJ2, SYNJ2BP, SYNPO2, SYNPO2L, SYNRG, SYVN1, TAB1, TACSTD2, TADA2A,
TADA2B, TAF12, TAF3, TAF5, TAF5L, TAF6, TAF6L, TAF7, TAF7L, TAF8, TAMALIN, TAPBP, TBKBP1, TBL1X, TBL1XR1, TBL2, TCP10L2, TCP10L3, TDRD12, TEN1-CDK3, TEP1, TES, TESC, TFAP2A, TFAP2C,
TFDP1, TFDP3, TFF1, TFPT, TFRC, TGFB1, TGFB1I1, TGFB2, TGFB3, TGFBR2, TGM1, TGS1, THADA, THAP1, THBD, THSD4, TIAM1, TICAM2, TIMELESS, TIMM50, TIPIN, TJP3, TLR1, TLR10, TLR2,
TLR3, TLR4, TLR5, TLR6, TLR7, TLR8, TLR9, TMEM131, TMEM184A, TMEM203, TMEM59, TMPRSS2, TMPRSS3, TMX1, TMX3, TMX4, TNF, TNFAIP2, TNFAIP3, TNFRSF19, TNFRSF1A, TNFSF9, TNIK, TNIP3, TNK1,
TNKS, TNKS2, TNNC1, TNNC2, TNS1, TNS2, TNS3, TNS4, TOMM20, TOMM20L, TOMM40L, TONSL, TOP2A, TP53, TP53RK, TP63, TPBG, TPBGL, TPCN1, TPCN2, TPTE, TPTE2, TRABD, TRAF1, TRAF2,
TRAF3, TRAF4, TRAF5, TRAF6, TRAF7, TRAP1, TRIB1, TRIB2, TRIB3, TRIL, TRIM15, TRIM16L, TRIM23, TRIM29, TRIM31, TRIM32, TRIM47, TRIM51, TRIM8, TRIO, TRIP12, TRIP13, TRIP6, TRMT9B, TRNT1,
TRPA1, TRPS1, TRRAP, TRUB1, TRUB2, TSC22D3, TSKU, TSPEAR, TSSK1B, TSSK2, TSSK3, TSSK4, TSSK6, TTBK1, TTBK2, TTC28, TTC4, TTN, TUBA1A, TUBA1B, TUBA1C, TUBA3C, TUBA3D, TUBA3E, TUBA4A,
TUBA8, TUBAL3, TUBB, TUBB1, TUBB2A, TUBB2B, TUBB4A, TUBB4B, TUBB6, TUBB8, TUBB8B, TUBD1, TUBE1, TUBG1, TUBG2, TUBGCP2, TUSC2, TXN, TXN2, TXNDC11, TXNDC16, TXNDC2, TXNDC5, TXNDC8, TXNDC9,
TXNRD1, TYW5, UAP1, UAP1L1, UBA1, UBA2, UBA3, UBA5, UBA52, UBA6, UBA7, UBB, UBBP4, UBC, UBD, UBE2A, UBE2B, UBE2C, UBE2D1, UBE2D2, UBE2D3, UBE2D4, UBE2E1, UBE2E2, UBE2E3,
UBE2G1, UBE2I, UBE2J1, UBE2K, UBE2L3, UBE2L6, UBE2N, UBE2O, UBE2R2, UBE2S, UBE2T, UBE2U, UBE2W, UBE2Z, UBE3A, UBE3B, UBE3C, UBL4A, UBL4B, UBL7, UBLCP1, UBQLN1, UBQLN2, UBQLN3, UBQLN4,
UBQLNL, UBR5, UCK1, UCK2, UCKL1, UGP2, UPF1, UPK2, USH1C, USH2A, USO1, USP1, USP12, USP18, USP24, USP25, USP28, USP32, USP34, USP35, USP38, USP40, USP41P, USP46, USP47,
USP48, USP7, USP9X, UTRN, UXS1, VAMP1, VAMP2, VAMP3, VAMP4, VAMP5, VAMP8, VAPA, VAPB, VARS1, VASN, VAV1, VAV2, VAV3, VCP, VCPIP1, VEZF1, VPREB1, VPS26C, VPS35, VRK1,
VRK2, VRK3, VSNL1, VWA1, VWA5A, VWCE, VWDE, WAS, WASL, WDFY1, WDFY2, WDR17, WDR18, WDR20, WDR33, WDR37, WDR38, WDR59, WDR64, WDR77, WDR86, WDR90, WEE1, WEE2, WHRN,
WIZ, WNT3, WNT3A, WT1, WTIP, WWC1, WWC2, WWC3, WWP1, WWP2, WWTR1, XIAP, XRCC3, XRRA1, YAF2, YAP1, YARS1, YEATS2, YEATS4, YES1, YME1L1, YWHAB, YWHAE, YWHAG, YWHAH,
YWHAQ, YWHAZ, YY1, YY2, ZBTB1, ZBTB10, ZBTB11, ZBTB12, ZBTB14, ZBTB16, ZBTB17, ZBTB18, ZBTB2, ZBTB20, ZBTB21, ZBTB22, ZBTB24, ZBTB25, ZBTB26, ZBTB3, ZBTB32, ZBTB33, ZBTB34, ZBTB35, ZBTB37,
ZBTB38, ZBTB39, ZBTB4, ZBTB40, ZBTB41, ZBTB42, ZBTB43, ZBTB44, ZBTB45, ZBTB46, ZBTB47, ZBTB48, ZBTB49, ZBTB5, ZBTB6, ZBTB7A, ZBTB7B, ZBTB7C, ZBTB8A, ZBTB8B, ZBTB9, ZC3H12A, ZFAND3, ZFAND4, ZFAND5,
ZFAND6, ZFAT, ZFP1, ZFP14, ZFP2, ZFP28, ZFP3, ZFP30, ZFP36L2, ZFP37, ZFP42, ZFP57, ZFP62, ZFP64, ZFP69, ZFP69B, ZFP82, ZFP90, ZFP91, ZFP92, ZFPM1, ZFPM2, ZFX, ZFYVE1, ZFYVE19,
ZGLP1, ZGRF1, ZIC1, ZIC2, ZIC3, ZIC4, ZIC5, ZIK1, ZIM2, ZIM3, ZKSCAN1, ZKSCAN2, ZKSCAN3, ZKSCAN4, ZKSCAN5, ZKSCAN7, ZKSCAN8, ZNF10, ZNF100, ZNF101, ZNF106, ZNF107, ZNF112, ZNF114, ZNF117,
ZNF12, ZNF121, ZNF124, ZNF132, ZNF133, ZNF134, ZNF135, ZNF136, ZNF138, ZNF14, ZNF140, ZNF141, ZNF142, ZNF143, ZNF146, ZNF148, ZNF154, ZNF155, ZNF157, ZNF16, ZNF160, ZNF165, ZNF169, ZNF17, ZNF174,
ZNF175, ZNF177, ZNF18, ZNF180, ZNF181, ZNF182, ZNF184, ZNF185, ZNF189, ZNF19, ZNF195, ZNF197, ZNF2, ZNF20, ZNF200, ZNF202, ZNF205, ZNF208, ZNF211, ZNF212, ZNF213, ZNF214, ZNF215, ZNF217, ZNF219,
ZNF22, ZNF221, ZNF222, ZNF223, ZNF224, ZNF225, ZNF226, ZNF227, ZNF229, ZNF23, ZNF230, ZNF232, ZNF233, ZNF234, ZNF235, ZNF236, ZNF239, ZNF24, ZNF248, ZNF25, ZNF250, ZNF251, ZNF253, ZNF254, ZNF256,
ZNF257, ZNF26, ZNF260, ZNF263, ZNF264, ZNF266, ZNF267, ZNF268, ZNF273, ZNF274, ZNF275, ZNF276, ZNF28, ZNF280A, ZNF280B, ZNF280C, ZNF280D, ZNF281, ZNF282, ZNF283, ZNF284, ZNF285, ZNF286B, ZNF287, ZNF292,
ZNF296, ZNF3, ZNF30, ZNF300, ZNF302, ZNF304, ZNF311, ZNF316, ZNF317, ZNF319, ZNF32, ZNF320, ZNF321P, ZNF322, ZNF324, ZNF324B, ZNF329, ZNF331, ZNF333, ZNF334, ZNF335, ZNF337, ZNF33A, ZNF33B, ZNF34,
ZNF341, ZNF343, ZNF345, ZNF347, ZNF35, ZNF350, ZNF354A, ZNF354B, ZNF354C, ZNF358, ZNF362, ZNF366, ZNF367, ZNF37A, ZNF382, ZNF383, ZNF384, ZNF391, ZNF394, ZNF396, ZNF397, ZNF398, ZNF404, ZNF407, ZNF408,
ZNF41, ZNF410, ZNF414, ZNF415, ZNF416, ZNF417, ZNF418, ZNF419, ZNF420, ZNF423, ZNF425, ZNF426, ZNF429, ZNF43, ZNF430, ZNF431, ZNF432, ZNF433, ZNF436, ZNF438, ZNF439, ZNF44, ZNF440, ZNF441, ZNF442,
ZNF443, ZNF444, ZNF445, ZNF446, ZNF449, ZNF45, ZNF451, ZNF454, ZNF460, ZNF461, ZNF462, ZNF467, ZNF468, ZNF469, ZNF470, ZNF471, ZNF473, ZNF479, ZNF48, ZNF480, ZNF483, ZNF484, ZNF485, ZNF486, ZNF487,
ZNF488, ZNF490, ZNF491, ZNF492, ZNF493, ZNF496, ZNF497, ZNF500, ZNF501, ZNF502, ZNF506, ZNF507, ZNF510, ZNF512, ZNF512B, ZNF513, ZNF514, ZNF516, ZNF517, ZNF518A, ZNF518B, ZNF519, ZNF521, ZNF524, ZNF525,
ZNF526, ZNF527, ZNF528, ZNF529, ZNF530, ZNF532, ZNF534, ZNF536, ZNF540, ZNF541, ZNF543, ZNF544, ZNF546, ZNF547, ZNF548, ZNF549, ZNF550, ZNF551, ZNF552, ZNF554, ZNF555, ZNF556, ZNF557, ZNF558, ZNF559,
ZNF560, ZNF561, ZNF562, ZNF563, ZNF564, ZNF565, ZNF566, ZNF567, ZNF568, ZNF569, ZNF57, ZNF570, ZNF571, ZNF572, ZNF573, ZNF574, ZNF575, ZNF576, ZNF577, ZNF578, ZNF579, ZNF580, ZNF581, ZNF582, ZNF583,
ZNF584, ZNF585A, ZNF585B, ZNF586, ZNF587, ZNF587B, ZNF589, ZNF592, ZNF594, ZNF595, ZNF596, ZNF597, ZNF599, ZNF600, ZNF605, ZNF606, ZNF607, ZNF610, ZNF611, ZNF613, ZNF614, ZNF615, ZNF616, ZNF618, ZNF619,
ZNF620, ZNF621, ZNF622, ZNF623, ZNF624, ZNF625, ZNF626, ZNF627, ZNF628, ZNF629, ZNF630, ZNF639, ZNF641, ZNF644, ZNF646, ZNF648, ZNF649, ZNF652, ZNF653, ZNF654, ZNF655, ZNF658, ZNF66, ZNF660, ZNF662,
ZNF664, ZNF665, ZNF667, ZNF668, ZNF669, ZNF670, ZNF671, ZNF672, ZNF674, ZNF675, ZNF676, ZNF677, ZNF678, ZNF679, ZNF680, ZNF681, ZNF682, ZNF684, ZNF687, ZNF688, ZNF689, ZNF69, ZNF691, ZNF692, ZNF695,
ZNF696, ZNF697, ZNF699, ZNF7, ZNF70, ZNF700, ZNF701, ZNF705A, ZNF705B, ZNF705D, ZNF705G, ZNF707, ZNF708, ZNF71, ZNF710, ZNF711, ZNF713, ZNF714, ZNF716, ZNF717, ZNF718, ZNF721, ZNF724, ZNF726, ZNF727,
ZNF728, ZNF729, ZNF730, ZNF732, ZNF735, ZNF736, ZNF737, ZNF738, ZNF74, ZNF740, ZNF746, ZNF747, ZNF749, ZNF75A, ZNF75D, ZNF76, ZNF761, ZNF764, ZNF765, ZNF766, ZNF768, ZNF77, ZNF770, ZNF771, ZNF772,
ZNF773, ZNF774, ZNF775, ZNF776, ZNF777, ZNF778, ZNF780A, ZNF780B, ZNF781, ZNF782, ZNF783, ZNF784, ZNF785, ZNF786, ZNF787, ZNF788P, ZNF789, ZNF79, ZNF790, ZNF791, ZNF792, ZNF793, ZNF799, ZNF8, ZNF80,
ZNF800, ZNF805, ZNF808, ZNF81, ZNF812P, ZNF813, ZNF814, ZNF816, ZNF821, ZNF823, ZNF827, ZNF829, ZNF83, ZNF831, ZNF835, ZNF836, ZNF837, ZNF84, ZNF841, ZNF843, ZNF844, ZNF845, ZNF846, ZNF85, ZNF850,
ZNF852, ZNF853, ZNF860, ZNF862, ZNF865, ZNF875, ZNF878, ZNF879, ZNF880, ZNF891, ZNF90, ZNF91, ZNF92, ZNF93, ZNF98, ZNF99, ZNFX1, ZRANB1, ZRANB3, ZSCAN1, ZSCAN10, ZSCAN12, ZSCAN16, ZSCAN18, ZSCAN2,
ZSCAN20, ZSCAN21, ZSCAN22, ZSCAN23, ZSCAN25, ZSCAN26, ZSCAN29, ZSCAN30, ZSCAN31, ZSCAN32, ZSCAN4, ZSCAN5A, ZSCAN5B, ZSCAN5C, ZSCAN5DP, ZSCAN9, ZXDA, ZXDB, ZXDC, ZYX, ZZEF1
